PRRT4 (Homo sapiens): relations recorded in curated interaction databases

PRRT4 interacts with CEACAM8 (BioGRID) [PMID 33961781]; KCNJ2 (IntAct) [PMID 32541000]; KRAS (BioGRID) [PMID 34079125]; LAMP2 (BioGRID) [PMID 34079125]; LAMP3 (BioGRID) [PMID 34079125]; NTRK1 (BioGRID) [PMID 25921289]; RAB2A (BioGRID) [PMID 34079125]; RAB5C (BioGRID) [PMID 34079125]; TOP3B (BioGRID) [PMID 35748872]; ZFPL1 (BioGRID) [PMID 34079125].